Organism: Mus musculus
Source: miEAA, GO Annotations indirect mature

microRNAs (7):
mmu-miR-136-5p mmu-miR-17-5p mmu-miR-26a-5p mmu-miR-301b-3p mmu-miR-340-5p mmu-miR-425-5p mmu-miR-451a

microRNA set: cytoplasmic actin-based contraction involved in cell motility (GO:0060327)
